microRNA set: GPRIN2
Species: Homo sapiens
Database: miEAA, miRTarBase mature

microRNAs (32):
hsa-miR-10b-3p, hsa-miR-140-3p, hsa-miR-146a-5p, hsa-miR-146b-5p, hsa-miR-148b-5p, hsa-miR-190a-3p, hsa-miR-335-5p, hsa-miR-337-3p, hsa-miR-3692-5p, hsa-miR-3926, hsa-miR-4251, hsa-miR-4267, hsa-miR-4277, hsa-miR-4301, hsa-miR-433-5p, hsa-miR-4663, hsa-miR-4701-5p, hsa-miR-488-5p, hsa-miR-5011-5p, hsa-miR-5189-3p, hsa-miR-548s, hsa-miR-5586-5p, hsa-miR-588, hsa-miR-589-5p, hsa-miR-6071,
hsa-miR-6715b-3p, hsa-miR-6828-3p, hsa-miR-6874-3p, hsa-miR-7153-5p, hsa-miR-7160-5p, hsa-miR-8077, hsa-miR-93-3p
